Organism: Mus musculus
Source: MSigDB 2026.2.Mm, Mammalian Phenotype Ontology

Members (323):
C3ar1, Lao1, Ifi35, Krt1, Il6ra, Apex1, Ifih1, Mavs, Irgm1, Bag4, Atg16l1, Hrh4, Tnfaip8l2, Stat4, Cav1, Brcc3, Il23r, Dusp1, Pycard, Mmp9, Cfhr1, Adamdec1, Prap1, Marchf2, Il5,
Tmem106a, Pla2g10, Dhx58, Polg, Klhdc10, Marchf5, Mta2, Smpdl3b, Pla1a, Trim31, Cd19, Tlr4, Ifnar1, Notch2, Casp4, Clec4a2, Jmjd8, Myd88, Trim21, Nckap1l, Il4ra, Tlr8, Aim2, Marchf7, Il1a,
Pip4k2c, Retnlb, Ccdc92, Fasl, Elf4, Zdhhc11, Lacc1, Stat6, Il22, Ramp1, Trim38, Fas, Scarb1, Lgals3bp, Tbk1, Unc93b1, Sod1, Stat1, Tnf, Il23a, Slc6a14, Sgms1, Rasal3, 1700016L21Rik, Adar,
Fcer1a, Il10, Akr1b8, Stk38, Dusp22, C3, Ier3, Prkab1, Ube2s, Traj18, Tollip, Slamf6, Lat2, Thbd, Hectd3, Nmi, Gbp5, Abraxas2, Tlr2, Mefv, Gt(ROSA)26Sor, Smg1, Hdac6, Clec4d, Irak4,
Vdr, Slc33a1, Hexb, Cxcr2, Ace, Il27, Tnk2, Zcchc3, Il1rn, Tlr7, Cd14, Lsm3, Itln1, Snrnp40, Mep1a, Zg16, Tradd, Ifngr1, Yod1, Cd28, Spon2, Stx11, Nlrp3, Nfatc2ip, Enpp2,
Zranb1, Lrrc4c, Flt3, Txndc2, Pomc, Nod2, Il13ra2, Smcr8, Nfkb1, Nfe2l2, Clec7a, Brd2, Il27ra, Peli2, Ptger4, Crh, Arid5a, Il31ra, Igtp, Icos, Nlrc3, Trem2, Arrb2, Clec4e, Sftpa1,
Card11, Il13, Ash1l, Usp20, Il18bp, Il36g, Irf1, Zdhhc1, AW112010, Nfkbib, Htra2, Chrna7, C4bp, Il12rb2, Sirt3, Ctse, Ppia, Trp53, Akr1c21, Sectm1a, Cbs, C5ar1, Il18, Smad3, Cxcl5,
Hspb8, Spp1, Znfx1, Gpr35, Rdur, Wwp2, Map3k14, Jph4, Procr, Peli1, Ptpn6, Msmp, Il2, Tyk2, Nlrx1, Zdhhc2, Il13ra1, Il10ra, Olr1, Tlr3, Prkce, Dusp11, Trim8, B2m, Casp12,
Il21, Nlrp6, Foxn1, Lilrb4a, Nmu, Pilrb1, Twist2, Pglyrp2, Usp49, Icam1, Rab27a, C1qtnf4, Relb, Inpp5d, Mir146, Ing4, Itgb2, Tfpi2, Lif, Ticam1, Itgad, Nfil3, Il6, Itgal, Runx3,
Mc4r, Ahr, Tnfaip8, Tbx21, Bpi, Uvrag, Cxcl16, Tslp, Psmb10, Rorc, Slc15a4, Gata1, Ifi204, N4bp1, Adora2b, Il6st, Rnf128, Plcd1, Ldlr, Wdr41, Mmp25, Tnfrsf10b, Osmr, Gkn2, Gnai2,
Sike1, Bbs12, Ager, Colgalt2, Ccr3, Ifng, Trafd1, Irf5, Gimap5, Zdhhc12, Tnfrsf1a, F2rl1, Usp18, Irak2, Atp7b, Lrrc19, Rhbdd3, Serpine1, Kit, Socs2, Apba3, Il1r2, Ptgs2os, F3, Npy1r,
Fos, Il25, Nfkbia, Ifit2, Ccl2, Selenov, Foxp3, Zfp35, Prf1, Il1b, Trim29, Tbc1d23, Pcsk1, Ace2, Ncoa3, Asah1, Riox2, Prdx5, C9orf72, Siglece, Clic4, Cd44, Trim41, Lepr, Sh3bp2,
Socs1, Vsig4, Mir122, Parp1, Klra17, Cabin1, Cyrib, Cebpb, Trpm2, Il17a, Sting1, Siglec1, Il1r1, Olfm4, U90926, Lyn, Misp, Mtfmt, Il12a, Siglech, Mir21a, Rnf122, Ctsc

Gene list: MP_ABNORMAL_INTERLEUKIN_LEVEL
deviation from the normal levels of soluble factors which stimulate growth-related activities of leukocytes as well as other cell types; they enhance cell proliferation and differentiation, DNA synthesis, secretion of other biologically active molecules and responses to immune and inflammatory stimuli
Exact source: MP:0008751
